# intermediate stratum of PHyB-I

Organism: Mus musculus
Source: Enrichr library Allen Brain Atlas
Set type: genes expressed above or below the brain average in a brain structure
Resource: http://www.brain-map.org/

Up-regulated or higher (301):
Aamp, Adamts2, Adamts1, Adcyap1, Adra2a, Aida, Alpi, Amy2b, Anapc4, Anks6, Hap1, Ar, Arhgap27, Arhgap36, Arl10, Asb4, Ascl1, Asl, Atoh1, Atp13a4, Atp2c2, AW554918, Bag2, Baiap3, Bex4,
Brd1, Bsx, Bub3, C16ORF52, C17ORF74, C17ORF80, C1ORF146, C22ORF23, C5ORF42, Calcr, Carmil3, Cartpt, Cbx5, Ccdc180, Ccdc78, Ccdc82, Cd200, Cd81, Cd8b1, Cd99l2, Cdc7, Cdh2, Cdhr2, Cdk18, Cdk20,
Cdkn2c, Chaf1a, Cish, Cnn2, Cnr2, Col22a1, Col6a6, Creb3l3, Crybg2, Csn2, Ctxn2, Cul7, Cwc25, Dcxr, Ddx39b, Ddx55, Dlk1, Dnajc16, Dner, Donson, Dph2, Dync2h1, Ece2, Ecel1, Epm2aip1,
Erp29, Esr1, Esyt3, Fah, FAM127C, Fam161a, Fbp2, Fbxo10, Fbxo17, Fezf1, Fgfr3, Fhl1, Fkbp6, Foxb1, Foxj1, Frg1, Frmpd2, Fxyd6, Fzd5, Gabrq, Gal, Galns, Galr1, Gask1a, Get1,
Ghrhr, Gnai2, Gnb2, Gpc3, Gpc4, Gpld1, Gpr101, Gpr171, Gpr35, Gpr62, Gpx3, Gramd1a, Grb10, Gstz1, Gsx1, Gtf2h2, Gtf2i, Gtf3c2, Ngb, Gzmk, Hc, Hcrt, Hdac11, Hdac7, Hdc,
Hes7, Hoxa10, Hpx, Hspa13, Igf2, Ikzf4, Il17f, Il27ra, Il6ra, Isl1, Isl2, Itih3, Itm2a, KIAA1024L, Kif17, Klhl10, Kmt5c, Lars2, Lepr, Lhx9, Lin28b, Lin9, Lrch1, Lrrc36, Ly96,
Magel2, Maob, Marco, Marveld3, Masp2, Mbd6, Mcfd2, Mesd, Mogat2, Mrgpre, Msrb2, Mttp, Muc13, Mycbpap, N4bp1, N4bp2, Ndn, Ndrg2, Nenf, Nipal4, Nit2, Nkain2, Nlrc4, Nmrk1, Nnat,
Nova1, Nr0b1, Nr5a1, Nsfl1c, Nup155, Odad4, Or56a3, Or5ar1, Ormdl3, Otp, Pacc1, Pam, Pcbd1, Pcbp4, Pcdh17, Pcdhgc3, Pcdhgc4, Pcsk1, Pcsk1n, Pcyox1, Pdilt, Peg10, Pfdn5, Pgrmc1, Phospho2,
Pigl, Pik3ip1, Pitpnm1, Pkp3, Plagl1, Plcd1, Pmch, Pnma3, Podxl2, Poldip3, Pou5f2, Ppm1n, Prmt2, Prpsap2, Prss50, Rbl1, Rcn1, Rimklb, Rnf128, Rpl37a, Rpl3l, Rpn2, Rps12, Rps23, RSPH3,
Rwdd2a, S100pbp, Samhd1, Samsn1, Scg2, Scn7a, Sdc2, Selp, Sema4a, Sema4g, Sfxn1, Sgsm1, Slamf1, Slc12a4, Slc16a10, Slc18a2, Slc1a4, Slc25a15, Slc6a11, Smad2, Smpd2, Sod1, Sox11, Spag16, Spcs2,
Spint2, Spon2, Sptlc3, Ssr1, Stard3nl, Surf4, Syce1, Tac2, Tacr3, Tbc1d10c, Teddm1a, Tekt1, Tent5a, Tex22, Tgfbr1, Thsd1, Tigd2, Timp1, Tkt, Tlr9, Tmed10, Tmed4, Tmem168, Tmem176a, Tmem176b,
Tmem183a, Tmx1, Top3a, Tro, Tspan12, Ttll8, Tubg2, Ucp1, UGT1A4, Usp29, Vat1, Vwa3a, Wdr6, Wee2, Wif1, Wsb1, Zbtb5, Zcchc12, Zdbf2, Zfp57, Zfr, Zmym3, Zmym5, ZNF519, ZNF658,
Zp3

Down-regulated or lower (300):
Ankrd7 Rbp2 Zfand1 C1ORF233 Tppp2 Taf8 Rab11fip5 Cdk5rap2 Myo6 Nploc4 Mtg1 Duox1 Klrd1 Pls1 Bola1 Depdc1b Fbxl15 Rtp1 Gorab Ankrd12 Ccdc87 Pno1 Nhlrc1 Mob4 Cenpw
Cerk Snip1 Aifm1 Muc5b Pacsin3 Kcnc3 Lsm14b Ano7 Poldip2 Cep295 Diaph1 Prps2 Ptcd3 Uros Lrrc8b Ncapd3 Zfp37 Abo Pdcd2l Lats2 Tnfsf18 Krt12 Gpkow Pigb Khdc4
Pde6c Crybg3 Nek1 LOC101928991 Grpel2 Ttc9 Tmem238 Supv3l1 Ube2u Mitf Cgn Stk10 Twist1 Sntb2 Kctd6 Glcci1 PTPN20B Ptpre Exoc4 Brsk2 Myf5 Vgll3 Txlng Hdx P3h2
Tsen54 Lrriq3 Zfp62 Epha2 Kcns2 C12ORF5 Bmpr1b Mylpf ZNF438 Pccb Gtsf1l Skp2 Cstf1 Pdcd10 Gphb5 Sgk2 C1ORF64 Scfd1 Prkd1 ZNF174 SIGLEC8 C6ORF120 Rnf182 Pkib Gins2
Exoc8 Nudt12 Tprg1 Has3 Mmp24 Atg4c Vps36 Ccdc91 Dusp12 Krt75 A2ml1 Lzts1 Tbc1d9 Sstr3 Gpatch1 Kdm5c Ccna1 Ctnna2 Zdhhc3 Far2 C2ORF70 Bnip1 Patj C2ORF88 Xrcc3
Ppm1h Dph1 Tmem129 Ccne1 Gucy1a2 Dhx16 Sctr Plekhg4 Fcamr Sgcd Zfp804a Rnase6 Sgsh Cdk6 Lpar3 Gp2 Cnih4 Rnf4 Ddx49 Epc1 Bdp1 Camk1d Arl6ip4 Krt35 Mphosph8
Epn3 Nrip3 Mfap3l Cklf Slc38a9 Gnat3 Prkd2 Acbd5 Lgi2 Prrg2 Abhd6 Ppig Cpap C16ORF46 Pcdha6 Slc35f4 Fbxw7 Pgp Lmtk2 Mecr Dlgap3 Kif9 Ptpru Pacrg Cpm
Klb Lbr Nudt19 Fbxl9 Zfp90 Tdp2 Zfp800 Agr3 Arl4d Mre11a Rhobtb1 Med16 Nox3 Rbpj C9ORF9 Nup210l Tlcd3a Klhdc1 Wasf2 Rabep1 Ehd2 Isg20l2 KIAA1549L Srsf9 Mrpl3
Cfap53 Gpbar1 Nedd1 Ttc39b Stard3 Spsb3 Pgs1 Tmem220 Crisp1 Cdkn2aip Ddx28 Lmnb1 Myo5c Tubd1 Gnal Umodl1 Adcy1 Hes2 Spry3 Inpp5j Gramd2a Eif1ax Ttll11 Lipn Oca2
Foxk1 Foxi3 Kpna2 Dhx38 Polrmt Mblac2 Celsr2 Usp44 Ufm1 Paip1 Trim37 Fam72a Klf12 Cfl2 Taf5l Ift70b Slc5a6 Trim8 Kctd17 Ccno CYP2C18 Rgs7bp Dstyk Star Impa1
Nup85 Polg Tnnt2 C18ORF8 Pop7 Zar1 Acox3 Unc50 Trp53inp2 Tmem216 Pfn3 Seh1l Rimkla Slc6a8 Scn8a Tmed5 Tmc2 KIAA2018 Ppargc1b Mfrp Opa3 Wnk4 Prrt3 Soat1 Tns4
Psmd9 Pdzd2 Fhdc1 Ube2g1 Gtf2a1 Pex10 Arhgef37 Fam3b Cblb Bag5 Taf3 St3gal6 Pcdhb6 Pnpt1 Cercam Kcnab1 Slc37a4 S100a3 Hcfc1r1 Aloxe3 Ncbp1 Tpcn1 Coq3 Mlx Rab33b
